# Mouse 362 Oligo

Organism: Mus musculus
Source: Enrichr library Allen Brain Atlas 10x scRNA 2021
Set type: marker genes of a cell type
Resource: https://portal.brain-map.org/

Up-regulated or higher (183):
2610035D17Rik Aatk Abhd17b Abtb2 Actb Ado Ago3 Akap10 Ankrd28 Ankrd44 Arhgap23 Arhgap24 Arhgap31 Arhgap35 Arhgap5 Arhgef10l Arpc1a Arsb Asrgl1 Atp6v0a2 Atp6v0e Bcan Bcar1 Camsap2 Cd81
Cdc37l1 Cdk18 Cdk19 Cdk4 Cdv3 Cdyl Cerk Chadl Chn2 Ciao2a Cilk1 Creb3l2 Csad Csgalnact1 Ctnnal1 D630045J12Rik Dbndd2 Dnaaf9 Dusp15 Eeig1 Efcab14 Epb41l2 Ephb1 Epn2 Fabp5
Fam13c Fbxo8 Fchsd2 Fmnl2 Fnta Frmd4a Ftl1 Fyn Gatm Gipc1 Gm11659 Gm13052 Gm16168 Gm20687 GM26573 Gm26763 Gm2a Gm35188 Gng12 Golga7 Gpr180 Hipk2 Ifi27 Igsf9b Ilk
Jam3 Jmy Josd2 Kazn Kdm6b Klhl5 Lamp1 Lcorl Ldlrad3 Lhfpl2 Lpin1 Lrch3 Malat1 Maml2 Map4k4 Map4k5 Marchf8 Mex3b Mitf Mpzl1 Mtcl2 Mycl Nav2 Nckap5 Nfasc
Nhsl2 Ophn1 Otud7b Pacs2 Panx1 Pcyt2 Pdcd4 Peli1 Phyhipl Pik3r3 Pim3 Pnrc2 Poc1a Ppfibp1 Ppfibp2 Ppp1r16b Ppp2r3a Mbp Prkcq Ptma Ptpre Ptprj Ptpro Pus7 Qki
Rab33a Rab40c Ralgds Rapgef1 Rictor Rimkla Rnd2 Rnf144a S100b Samd4b Scamp2 Scarb2 Sema3d Sema4d Serinc5 Serp1 Sgk1 Sh3bp4 Sh3d19 Sh3rf1 Shisal1 Sirt2 Slc15a4 Slc1a1 Slc22a23
Slc44a1 Snx1 Snx30 Son Sox4 Sox8 Spata6l Specc1 Spsb1 Ss18l2 Stmp1 Strn Tbc1d23 Timp4 Tm7sf3 Tmcc2 Tmcc3 Tmem108 Tmem167 Tnr Tns3 Tor1aip2 Tsc22d4 Tubb4a Usp16
Ust Uvrag Vps37b Wdfy2 Yipf1 Zdhhc14 Zfp740 Znrf1

Down-regulated or lower (791):
1110065P20Rik 1500011B03Rik 1700030F04Rik 2210408I21Rik 2900097C17RIK A930015D03Rik Aak1 Abcc5 Abhd18 Abi2 Abr AC165953.2 Acadl Actr2 Actr3 Adam22 Adgrb3 Adgrl1 Aff3 Aff4 Aftph Agtpbp1 Ahi1 AI314180 Akap11
Akap8l Akt3 Aktip Aldoa Alg2 Amph Ank Ankrd11 Ankrd12 Ankrd17 Ap2b1 Ap2m1 Ap3s1 Apba2 Apc Aplp2 Araf Arf1 Arf3 Arf5 Arglu1 Arhgap32 Arhgef12 Arih1 Arl3
Arl6ip1 Arl8b Arpc2 Arpc5l Asap1 Ash1l Astn1 Asxl2 Atf2 Atp1b1 Atp2a2 Atp2b1 Atp2c1 Atp5f1a Atp5f1b Atp5f1d Atp5if1 Atp5mc1 Atp5mc3 Atp5mg Atp5mj Atp5pb Atp5pd Atp5pf Atp6ap1
Atp6v0b Atp6v0e2 Atp6v1a Atp6v1b2 Atp6v1c1 Atp6v1d Atp6v1e1 Atp6v1f Atp8a1 Atp9a Atrx Atxn10 B230219D22Rik B3galt1 Bag1 Basp1 Bbip1 Bbln Bcas2 Bclaf1 Bex2 Bex3 Bicd1 Birc6 Bltp1
Bmerb1 Bmpr2 Bmyc Bod1l Borcs7 Bptf Braf Brd10 Bri3bp Brinp1 Bsg Btrc Cab39 Cacna1a Cacna2d1 Cacnb4 Cadm3 Calm2 Calm3 Camk2n1 Camta1 Capza2 Capzb Cbx5 Ccdc124
Ccdc88a Ccni Ccser1 Cd47 Cdc123 Cdc42 Cdc42bpa Cdc50a Cdh2 Cdip1 Cdk13 Celf1 Celf2 Cfap46 Cfdp1 Chd9 Chmp4b Chn1 Chp1 Cisd1 Clcn3 Clock Clstn1 Clta Cltb
Cltc Cmpk1 Cnbp Cnot6 Cnrip1 Cntn1 Coa3 Copg2 Cox14 Cox17 Cox5a Cox5b Cox6a1 Cox6b1 Cox6c Cox7a2 Cox7a2l Cox7b Cox7c Coxfa4 Cpe Cpeb3 Cs Cspp1 Cstf3
Ctla4 Ctnnd2 Cttnbp2 Cul1 Cyrib Dcaf6 Dcaf7 Dclk1 Ddah1 Ddhd2 Ddx24 Ddx3x Ddx5 Dennd1a Dgkb Dip2c Dlst Dmd Dmxl1 Dnaja1 Dnajb14 Dnajb6 Dnajc5 Dnajc8 Dnlz
Dnm1 Dok6 Dpp10 Dpp6 Drap1 Dtna Dtx3 Dync1li2 Dynlrb1 Dzip3 Edf1 Eef1g Efr3a Egln2 Eid1 Eif3a Eif3h Eif4a2 Eif4e Eif4g3 Eif4h Eif5a Eif5b Elavl3 Elob
Eloc Elof1 Eml6 Enah Epb41l1 Epn1 Erc1 Erp29 Etl4 Etnk1 Evl Exoc6b Faf1 Faim2 Fam133b Fam168a Fam171b Fam220a Fam32a Fau Fbxl17 Fbxo9 Fbxw2 Fgf12 Fgf14
Fip1l1 Fkbp8 Fry Fth1 Fus Rufy3 G3bp2 Gabarapl1 Gabarapl2 Gabrb1 Gas7 Gdi1 Gdi2 Ggnbp2 Ggps1 Ghitm Glg1 Glp2r Glyr1 Gm10036 Cycs GM26848 Gm4131 GM47283 Gm9493
Gmcl1 Gnao1 Gnaq Gnas Gng3 Golgb1 Golm2 Got2 Gphn Gpm6a Gprasp1 Gpx4 Gramd1b Grb2 Gria3 Grm7 Gt(ROSA)26Sor Gtf2h5 Guk1 H2az1 Hectd4 Helz Heph Herc1 Herc2
Higd1a Higd2a Hint1 Hmgn3 Hnrnpa1 Hnrnpa3 Hnrnph3 Hnrnpu Homer1 Hp1bp3 Hsbp1 Hsp90aa1 Hsp90ab1 Hspa4 Hspa8 Hspe1 Hsph1 Huwe1 Ids Ift20 Igf2bp3 Impact Inpp4a Insr Iqsec1
Itfg1 Itm2b Itm2c Kalrn Kansl1 Kat6b Kcnip4 Kcnq1ot1 Kdm2a Kidins220 Kif1a Kif21a Kif3a Kifap3 Klc1 Klhl29 Kmt2a Kmt2e Kpna1 Lamtor2 Lamtor4 Larp4b Lcor Lingo2 Lmbrd1
Lncpint Lnpep Lrba Lrrc7 Lrrfip1 Lrrtm3 Luc7l2 Luzp1 Maco1 Macrod2 Macroh2a1 Maged1 Map1a Map1lc3a Map2k4 Map4 Map7d2 Mapk1 Mapk9 Mapre3 Marchf6 Matr3 Mbd5 Mdh1 Mecp2
Med12l Med13l Mef2a Meg3 Mga Mib1 Mif Mllt10 Mllt11 Morf4l1 Morf4l2 Mosmo Mpc1 Mprip Mrfap1 Mrpl27 Mrpl30 Mrpl41 Mrpl43 Mrpl51 Mrps14 Mrps26 mt-Nd5 Mtch1 Mtcl1
Mtpn Mycbp2 Myl12b Myo5a Myo9a Mzt1 Naca Nalcn Nalf1 Nap1l1 Nap1l5 Nav3 Nbea Ncbp2as2 Ncdn Ncoa1 Ncor1 Ndrg3 Ndufa1 Ndufa10 Ndufa2 Ndufa5 Ndufa6 Ndufb10 Ndufb3
Ndufb5 Ndufb9 Ndufc1 Ndufs4 Ndufs7 Ndufv2 Ndufv3 Nedd8 Nenf Nfat5 Nfib Nfix Nfx1 Nlrc4 Nmnat2 Nop10 Npdc1 Npepps Npm1 Nptn Nr2c2 Nrcam Nrg3 Nrxn1 Nrxn2
Nrxn3 Nsd3 Nsf Ntan1 Ntm Nucks1 Nucleolin Nudt19 Nudt3 Oaz1 Oaz2 Ociad1 Oga Ogdh Ogt Oip5os1 Olfm1 Orc5 Osbpl8 Otud7a Oxct1 Oxr1 Pafah1b2 Paip1 Pak3
Pam Papola Park7 Pbx1 Pcdh15 Pclo Pcmt1 Pcnp Pcsk1n Pde4dip Pdpk1 Pebp1 Pfdn2 Pfdn5 Pgam1 Pi4ka Pias2 Pitpna Pja2 Pkia Pkm Plaa Plekha5 Pnisr Pnpla8
Polb Polr2m Pomp Ppia Ppig Ppm1a Ppm1b Ppm1e Ppp1r11 Ppp1r12a Ppp1r12b Ppp1r2 Ppp1r9a Ppp2r1a Ppp2r2b Ppp3cb Ppp6r2 Prkacb Prkar1a Prkar1b Prkcb Prkce Prrc2b Psip1 Psma7
Psmd1 Pten Ptges3 Ptms Ptpa Ptpn4 Ptprd Pum2 Pura Purb Purg R3hdm1 Rab11b Rab14 Rab28 Rab3a Rab6a Rab7 Rabep1 Rabgap1l Rad23b Ralbp1 Ralgapa1 Ralyl Ran
Rapgef2 Rapgef6 Rb1cc1 Rbfox1 Rbx1 Reep1 Reep5 Rex1bd Rheb Rims1 Rims2 Rlf Rmdn1 Rnf11 Rnf14 Rnf157 Rnf187 Rnps1 Robo2 Romo1 Rora Rp9 Rpl10a Rpl11 Rpl13a
Rpl17 Rpl21 Rpl22l1 Rpl24 Rpl27-ps3 Rpl28 Rpl3 Rpl30 Rpl34 Rpl35a Rpl35rt Rpl36 Rpl36al Rpl37 Rpl37a Rpl4 Rpl5 Rpl7 Rpl8 Rprd1a Rprd2 Rps10 Rps11 Rps15 Rps16
Rps18 Rps18-ps5 Rps19 Rps20 Rps24 Rps3a1 Rps6 Rps7 Rsbn1l Rtf1 Rtl8a Rtn3 Rtraf Rundc3a Rundc3b Samtor Sarnp Sbf2 Sbno1 Scamp1 Scamp5 Scaper Scg5 Scmh1 Scn8a
Scoc Sdha Sec23a Sec62 Selenom Serbp1 Serinc1 Set Setbp1 Setd5 Aig1 Sgip1 Sh3bgrl3 Skp1 Slc16a2 Slc23a2 Slc24a2 Slc25a23 Slc25a3 Slc25a4 Smarca2 Smarcc2 Smdt1 Smg6 Smim10l1
Snap25 Snap91 Snf8 Snhg11 Snrnp70 Snu13 Snx27 Sobp Spaca7b Spag6l Spag9 Spin1 Spire1 Spop Sptan1 Sptbn1 Sqstm1 Add1 Srgap3 Srp9 Srpk2 Srrm2 Srsf1 Srsf5 Ssh2
St13 Stag1 Stox2 Strbp Stub1 Sub1 Sumf1 Sumo1 Sv2a Swi5 Syne1 Syngr1 Synj1 Syt1 Syt4 Taf1c Tanc2 Tango2 Taok1 Taok3 Tardbp Tcaf1 Tcf20 Tecpr2 Tecr
Tgoln1 Thoc1 Thoc7 Timm13 Timm8b Timm9 Timp2 Tle5 Tmem161b Tmem181a Tmem222 Tmod2 Tmsb10 Tmx4 Tnpo3 Tnrc6c Tom1l2 Tomm20 Tomm5 Tomm70a Tppp Tpr Traf3ip2os1 Trappc6b Trappc9
Trim2 Trim35 Trim44 Tsn Tspan5 Tspan7 Tspyl4 Ttc19 Ttc3 Tuba1b Tusc2 Txn2 U2surp Ube2e1 Ube2k Ube2w Ube3a Ube3c Ube4b Ubn2 Ubqln1 Ubr3 Ubr5 Uqcc2 Uqcr10
Uqcrb Uqcrfs1 Uqcrq Usp15 Usp22 Usp32 Usp34 Usp9x Vamp2 Vamp4 Vdac1 Vps13b Vps29 Vps41 Vti1b Wasl Wbp2 Wdr7 Xrn1 Ylpm1 Ypel3 Ywhab Ywhag Ywhah Ywhaq
Ywhaz Zbtb7a Zc3h15 Zcrb1 Zdhhc17 Zdhhc21 Zfp329 Zfp644 Zfp706 Zfr Zfyve9 Zmat2 Zmynd11 Zranb2 Zscan26 Zwint
